RP11-129B22.1
Homo sapiens, miEAA, NPInter precursor

microRNAs (3):
hsa-mir-30c-1, hsa-mir-206, hsa-mir-32
